Organism: Homo sapiens
Source: Harmonizome dataset InterPro Predicted Protein Domain Annotations
Set type: protein domain
Association: protein-protein domain associations by sequence similarity to domain signatures
Measurement: association by computational motif search

Genes (47):
TRIML2 RFPL2 MEFV TRIM15 BTN2A2 RFPL4A BTN2A1 TRIM11 TRIM58 TRIML1 TRIM25 TRIM72 RNF135 TRIM26 TRIM60 BTN3A1 TRIM62 RFPL4B TRIM6 TRIM7 RFPL1 BSPRY BTNL8 TRIM10 TRIM35
TRIM21 TRIM38 ERMAP TRIM16 MID1 RFPL4AL1 RFPL3 TRIM27 BTNL3 TRIM17 TRIM68 TRIM47 BTN3A3 BTN1A1 TRIM50 RNF39 TRIM16L TRIM69 TRIM39 TRIM41 TRIM14 BTNL9

Gene list: SPRY-associated
Link: https://www.ebi.ac.uk/interpro/entry/IPR006574
